Organism: Mus musculus
Source: miEAA, miRWalk GO mature

microRNAs (5):
mmu-miR-15a-5p, mmu-miR-9-5p, mmu-miR-181a-5p, mmu-miR-19b-3p, mmu-miR-149-5p

microRNA set: GO0006465 signal peptide processing
